Disease: Xanthinuria type II
Species: Homo sapiens
Database: Orphanet rare diseases and associated genes
Description: Type II xanthinuria, a type of classical xanthinuria, is a rare autosomal recessive disorder of purine metabolism characterized by the deficiency of both xanthine dehydrogenase and aldehyde oxidase, leading to the formation of urinary xanthine urolithiasis and leading, in some patients, to kidney failure. Other less common manifestations include arthropathy, myopathy and duodenal ulcer, while some patients remain asymptomatic.
Identifier: ORPHA:93602
Parent terms: is a Hereditary xanthinuria

Associated genes (1):
- MOCOS (molybdenum cofactor sulfurase): disease-causing germline mutation(s), PMID:11302742 PMID:17368066
